ifng
Homo sapiens, Harmonizome dataset GeneRIF Biological Term Annotations

interferon, gamma. This gene encodes a member of the type II interferon family. The protein encoded is a soluble cytokine with antiviral, immunoregulatory and anti-tumor properties and is a potent activator of macrophages. Mutations in this gene are associated with aplastic anemia.[provided by RefSeq, Nov 2009] (NCBI Entrez Gene Database, 3458)

Set type: biological term
Association: gene-biological term associations from literature-supported statements describing functions of genes
Measurement: association by literature curation

Genes (35):
- TBX21 (T-box transcription factor 21)
- IFNA10 (interferon alpha 10)
- IL21 (interleukin 21)
- IL6 (interleukin 6)
- CD28 (CD28 molecule)
- ITGA4 (integrin subunit alpha 4)
- STAT1 (signal transducer and activator of transcription 1)
- FAS (Fas cell surface death receptor)
- MRC1 (mannose receptor C-type 1)
- CKB (creatine kinase B)
- APOE (apolipoprotein E)
- IFNG (interferon gamma)
- ICAM1 (intercellular adhesion molecule 1)
- IL26 (interleukin 26)
- TPI1 (triosephosphate isomerase 1)
- IL12B (interleukin 12B)
- IL33 (interleukin 33)
- TNF (tumor necrosis factor)
- MAPK3 (mitogen-activated protein kinase 3)
- IFNGR1 (interferon gamma receptor 1)
- IL10 (interleukin 10)
- GZMB (granzyme B)
- ITGB1 (integrin subunit beta 1)
- TNFSF10 (TNF superfamily member 10)
- HMGCR (3-hydroxy-3-methylglutaryl-CoA reductase)
- SERPINA3 (serpin family A member 3)
- CIITA (class II major histocompatibility complex transactivator)
- CLEC16A (C-type lectin domain containing 16A)
- GDF15 (growth differentiation factor 15)
- IL21R (interleukin 21 receptor)
- CXCR3 (C-X-C motif chemokine receptor 3)
- IFNGR2 (interferon gamma receptor 2)
- CTCF (CCCTC-binding factor)
- MAPK1 (mitogen-activated protein kinase 1)
- IFNA17 (interferon alpha 17)
